# autolysis

Organism: Aspergillus nidulans FGSC A4
Source: Gene Ontology annotations
Aspect: biological process
Evidence codes: IMP mutant phenotype

A programmed cell death process observed in bacteria and filamentous fungi and leading to spontaneous death by lysis. Examples are lysis of the mother cell during sporulation of Bacillus subtilis and self-degradation of fungal cells in Aspergillus nidulans. Autolysis is also involved in bacterial biofilm formation.

Genes annotated directly (2):
- brlA (C2H2 type transcription factor BrlA): acts upstream of or within, IMP PMID:19486415
- fluG (extracellular developmental signal biosynthesis protein FluG): acts upstream of or within, IMP PMID:19486415

Identifier: GO:0001896
Parent terms: is a programmed cell death
